Organism: Drosophila melanogaster
Source: Gene Ontology annotations
Aspect: biological process
Evidence codes: IBA biological aspect of ancestor; IEA electronic annotation; IMP mutant phenotype; ISS sequence or structural similarity

Genes annotated directly (12):
- bsd (back seat driver): acts upstream of positive effect, IMP PMID:35140224
- CG4537 (uncharacterized protein): involved in, ISS; IBA
- gammaTub23C (gamma-Tubulin at 23C): involved in, IEA
- gammaTub37C (gamma-Tubulin at 37C): involved in, IEA
- hook (hook): involved in, IEA; IBA
- Kat60 (Katanin 60): involved in, IMP PMID:21378981
- msps (mini spindles): involved in, IMP PMID:15530399; IMP PMID:15775959; IMP PMID:19303437
- Sac1 (Sac1 phosphatase): involved in, IMP PMID:23492670
- Sdb (SAXO downstream of blistered): involved in, IMP PMID:34496252
- Tbcb (Tubulin-binding cofactor B): involved in, IMP PMID:22855530; IBA
- Ten-m (Tenascin major): involved in, IMP PMID:22426000
- Vap33 (VAMP-associated protein 33kDa): involved in, IMP PMID:23492670

Genes annotated directly: involved in, IBA (13):
CG13032 Grip128 Girdin t-Grip84 t-Grip128 Grip163 Grip84 Grip91 Grip75 Patronin t-Grip91 shot Dhc64C

Further genes annotated to more specific terms (6):
asp Moe polo spd-2 Mms19 tacc

GO term: cytoplasmic microtubule organization
A process that is carried out at the cellular level which results in the assembly, arrangement of constituent parts, or disassembly of structures formed of microtubules and associated proteins in the cytoplasm of a cell.
Identifier: GO:0031122
Synonyms: cytoplasmic microtubule organisation
Parent terms: is a microtubule cytoskeleton organization; is a supramolecular fiber organization
Child terms with annotated genes: astral microtubule organization (6); cortical microtubule organization (3)
